Organism: Gallus gallus
Source: Gene Ontology annotations
Aspect: cellular component
Evidence codes: IBA biological aspect of ancestor

Genes annotated directly (1):
- SGTB (small glutamine rich tetratricopeptide repeat containing beta): part of, IBA

GO term: TRC complex
A protein complex found in yeast that contains GET4, MDY2 (GET5), SGT2, and at least two heat shock proteins, HSP104 and YBR137W. The TRC complex transfers tail-anchored (TA) proteins to GET3 for targeting to the endoplasmic reticulum membrane.
Identifier: GO:0072380
Synonyms: TMD recognition complex
Parent terms: is a ER membrane insertion complex
